Organism: Xenopus tropicalis
Source: Gene Ontology annotations
Aspect: molecular function
Evidence codes: IBA biological aspect of ancestor

Genes annotated directly (1):
- acsm3 (acyl-CoA synthetase medium chain family member 3): enables, IBA

Further genes annotated to more specific terms (18):
acsbg1, acsbg2, acsf2, acsf3, acsl1, acsl3, acsl4, acsl5, acsl6, acss1, acss2, acss2.2, acss3, LOC100494473, slc27a2, slc27a3, slc27a4, slc27a6

GO term: fatty acid ligase activity
Catalysis of the ligation of a fatty acid to an acceptor, coupled to the hydrolysis of ATP.
Identifier: GO:0015645
Synonyms: fatty-acid ligase activity
Parent terms: is a acid-thiol ligase activity; is a ATP-dependent activity
Child terms with annotated genes: fatty acid-CoA ligase activity (19)
